Gene set: PE(22:5(7Z,10Z,13Z,16Z,19Z)/22:2(13Z,16Z))
Species: Homo sapiens
Database: Harmonizome dataset HMDB Metabolites of Enzymes
Link: http://www.hmdb.ca/metabolites/HMDB09668
Set type: metabolite
Association: protein-metabolite associations by manual literature curation
Measurement: association by literature curation

Genes (42):
ABHD4 ATP10A ATP10B ATP10D ATP11A ATP11B ATP11C ATP8A1 ATP8A2 ATP8B1 ATP8B2 ATP8B3 ATP8B4 ATP9A CEPT1 NAPEPLD PEBP1 PEBP4 PEMT PISD PLA2G10 PLA2G12B PLA2G1B PLA2G2D PLA2G2E
PLA2G2F PLA2G3 PLA2G4A PLA2G4B PLA2G5 PLA2G6 PLD1 PLD2 PLD3 PLD4 PLSCR1 PLSCR2 PLSCR3 PLSCR4 PLSCR5 PLTP SELENOI
